Organism: Caenorhabditis elegans
Source: WormBase phenotype annotations

Genes whose perturbation gives this phenotype (7):
- ctl-1 (Catalase-2): (allele) WBPaper00006515
- ctl-2 (Peroxisomal catalase 1): (allele) WBPaper00006515
- gana-1 (Alpha-galactosidase): (RNAi) WBPaper00024995
- mcp-1 (GDP-D-glucose phosphorylase 1): (allele) WBPaper00038353
- vab-1 (Ephrin receptor 1): (RNAi) WBPaper00005670
- xrn-2 (5'-3' exoribonuclease 2 homolog): (RNAi) WBPaper00035168
- Y48B6A.25 (ncRNA): (RNAi) WBPaper00035168

Further genes annotated to more specific terms (60):
aak-2, ace-1, ace-2, ace-3, ace-4, apy-1, asps-1, atgl-1, C24G6.8, C30F12.2, C35D10.17, cdc-48.3, cha-1, ckr-2, cks-1, cox-4, cox-5A, cox-5B, ctl-3, daf-16, daf-18, dpy-17, eat-6, efl-1, F26E4.14,
F56A4.3, ftt-2, ges-1, gspd-1, gst-10, gst-24, gst-5, gst-6, gst-8, gus-1, K08A8.4, K08A8.8, kgb-1, lipl-4, lit-1, M117.3, mek-1, mlk-1, mtm-1, mtm-3, nuc-1, odc-1, par-5, pcm-1, pho-1,
pmk-1, polq-1, pop-1, sir-2.1, trx-2, uggt-1, ung-1, Y110A7A.25, Y54G11A.22, Y54G11A.24

Phenotype: enzyme activity variant
Any variation in the function of naturally occurring macromolecular substances known as enzymes compared to control. Enzymes possess specific binding sites for substrates, and are usually composed wholly or largely of protein (can include an RNA component).
Identifier: WBPhenotype:0000727
Parent terms: is a organism metabolism processing variant
Child terms with annotated genes: enzyme activity reduced (60); enzyme activity increased (4)
